Set: nitric oxide biosynthetic process (GO:0006809)
Species: Drosophila melanogaster
Database: FlyEnrichr library GO Biological Process GeneRIF Predicted zscore
Set type: genes predicted for the term from their co-expression with genes already linked to it

Genes (117):
- 14-3-3zeta (14-3-3zeta)
- 2mit (2mit)
- 5-HT1A (5-hydroxytryptamine (serotonin) receptor 1A)
- 5-HT2B (5-hydroxytryptamine (serotonin) receptor 2B)
- Actbeta (Activin-beta)
- AGO1 (Argonaute-1)
- Alk (Anaplastic lymphoma kinase)
- alphaSnap (alpha Soluble NSF attachment protein)
- aPKC (atypical protein kinase C)
- Aplip1 (APPL-interacting protein 1)
- Appl (beta amyloid protein precursor-like)
- bchs (blue cheese)
- beat-Ia (beaten path Ia)
- brp (bruchpilot)
- bun (bunched)
- CaMKII (Calcium/calmodulin-dependent protein kinase II)
- CASK (CASK)
- chinmo (Chronologically inappropriate morphogenesis)
- chn (charlatan)
- cmpy (crimpy)
- Cow (Carrier of Wingless)
- cpo (couch potato)
- CRMP (Collapsin Response Mediator Protein)
- Csp (Cysteine string protein)
- ctp (cut up)
- Dap160 (Dynamin associated protein 160)
- Deaf1 (Deformed epidermal autoregulatory factor-1)
- DJ-1alpha (DJ-1alpha)
- dlg1 (discs large 1)
- Dlip3 (Dorsal interacting protein 3)
- dnc (dunce)
- Dop1R1 (Dopamine 1-like receptor 1)
- Dop1R2 (Dopamine 1-like receptor 2)
- Drep3 (DNA fragmentation factor-related protein 3)
- Drep4 (DNA fragmentation factor-related protein 4)
- Dscam2 (Down syndrome cell adhesion molecule 2)
- eIF4EHP (eukaryotic translation initiation factor 4E homologous protein)
- elav (embryonic lethal abnormal vision)
- ey (eyeless)
- fd59A (forkhead domain 59A)
- FMRFaR (FMRFamide Receptor)
- fred (friend of echinoid)
- fuss (fussel)
- fwe (flower)
- Gad1 (Glutamic acid decarboxylase 1)
- Galphao (G protein alpha subunit o)
- Gfrl (Glial cell line-derived neurotrophic family receptor-like)
- hook (hook)
- Hr3 (Hormone receptor 3)
- Hr38 (Hormone receptor-like in 38)
- Hr51 (Hormone receptor 51)
- Hs3st-A (Heparan sulfate 3-O sulfotransferase-A)
- Hs3st-B (Heparan sulfate 3-O sulfotransferase-B)
- ICA69 (Islet cell autoantigen 69 kDa)
- inaE (inactivation no afterpotential E)
- jeb (jelly belly)
- Klp64D (Kinesin-like protein at 64D)
- Lar (Leukocyte-antigen-related-like)
- Lis-1 (Lissencephaly-1)
- Lrp4 (LDL receptor related protein 4)
- Mef2 (Myocyte enhancer factor 2)
- mei-P26 (meiotic P26)
- mGluR (metabotropic Glutamate Receptor)
- miple1 (midkine and pleiotrophin 1)
- Mkk4 (MAP kinase kinase 4)
- Mkp3 (Mitogen-activated protein kinase phosphatase 3)
- Nep3 (Neprilysin 3)
- Nlg2 (Neuroligin 2)
- Nlg3 (Neuroligin 3)
- Nrx-1 (Neurexin 1)
- nSyb (neuronal Synaptobrevin)
- Oamb (Octopamine receptor in mushroom bodies)
- Octalpha2R (alpha2-adrenergic-like octopamine receptor)
- pan (pangolin)
- pHCl-1 (pH-sensitive chloride channel 1)
- Pka-C1 (Protein kinase, cAMP-dependent, catalytic subunit 1)
- Plc21C (Phospholipase C at 21C)
- pre-mod(mdg4)-AD (pre-mod(mdg4)-AD)
- pros (prospero)
- pum (pumilio)
- Pur-alpha (Purine-rich binding protein-alpha)
- Pvf3 (PDGF- and VEGF-related factor 3)
- Rab3 (Rab3)
- RabX4 (RabX4)
- Rbfox1 (RNA-binding Fox protein 1)
- Rbp (RIM-binding protein)
- Rdl (Resistant to dieldrin)
- rl (rolled)
- robo3 (roundabout 3)
- rut (rutabaga)
- S6kII (Ribosomal protein S6 kinase II)
- Scgbeta (Sarcoglycan beta)
- Schip1 (Schwannomin interacting protein 1)
- Sema1a (Semaphorin 1a)
- shakB (shaking B)
- Shal (Shaker cognate l)
- shep (alan shepard)
- shi (shibire)
- side (sidestep)
- Sik2 (Salt-inducible kinase 2)
- skl (sickle)
- Snap25 (Synaptosomal-associated protein 25kDa)
- sNPF (short neuropeptide F precursor)
- spen (split ends)
- sr (stripe)
- Suv3 (Suv3 helicase)
- Synj (Synaptojanin)
- Syt4 (Synaptotagmin 4)
- Syx1A (Syntaxin 1A)
- Tace (tace)
- Ten-a (Tenascin accessory)
- Tob (Transducer of ERBB2)
- tow (target of wingless)
- toy (twin of eyeless)
- Unr (Upstream of N-ras)
- wdb (widerborst)
- Zyx (Zyxin)
